Organism: Bos taurus
Source: Gene Ontology annotations
Aspect: biological process
Evidence codes: IEA electronic annotation; ISS sequence or structural similarity

Genes annotated directly (1):
- PLA2G1B (phospholipase A2 group IB): involved in, ISS; IEA

GO term: positive regulation of podocyte apoptotic process
Any process that activates or increases the frequency, rate or extent of glomerular visceral epithelial cell apoptotic process.
Identifier: GO:1904635
Synonyms: positive regulation of glomerular podocyte apoptotic process; positive regulation of glomerular visceral epithelial cell apoptotic process; up regulation of glomerular podocyte apoptotic process; up regulation of glomerular visceral epithelial cell apoptotic process; up regulation of podocyte apoptotic process; up-regulation of glomerular podocyte apoptotic process
Parent terms: is a positive regulation of epithelial cell apoptotic process; is a regulation of podocyte apoptotic process
Regulates: positively regulates podocyte apoptotic process
